Disease: Pleoconial Myopathies
Species: Homo sapiens
Database: DisGeNET, curated associations
UMLS: C0162669
Class: Disease or Syndrome

Associated genes (9):
- IL1A (interleukin 1 alpha): score 0.30; CTD; 1 papers
- IL1B (interleukin 1 beta): score 0.30; CTD; 1 papers
- IL6 (interleukin 6): score 0.30; CTD; 1 papers
- MT-TW (mitochondrially encoded tRNA tryptophan): score 0.30; CTD; 0 papers
- TNF (tumor necrosis factor): score 0.30; CTD; 1 papers
- VDAC1 (voltage dependent anion channel 1): score 0.30; CTD; 1 papers
- RRM2B (ribonucleotide reductase regulatory TP53 inducible subunit M2B): score 0.30; CTD; 2 papers
- CAMKMT (calmodulin-lysine N-methyltransferase): score 0.30; CTD; 1 papers
- FDX2 (ferredoxin 2): score 0.30; CTD; 0 papers
